# timolol

Organism: Homo sapiens
Source: Harmonizome dataset GeneRIF Biological Term Annotations
Set type: biological term
Association: gene-biological term associations from literature-supported statements describing functions of genes
Measurement: association by literature curation

1,2,5-Thiadiazole substituted at the 3 position by a 3-(tert-butylamino)-2-hydroxypropoxy group and at the 4 position by a morpholin-4-yl group. The (S)-(-) enantiomer, also known as timolol, is a beta-adrenergic antagonist and is used in the mangement of glaucoma, hypertension, angina pectoris and myocardial infarction, and for the prevention of migraine. (Chemical Entities of Biological Interest Ontology, CHEBI_39465)

Genes (6):
- CYP2D6 (cytochrome P450 family 2 subfamily D member 6 (gene/pseudogene))
- FOXO3 (forkhead box O3)
- MYOC (myocilin)
- OPTN (optineurin)
- PRDX2 (peroxiredoxin 2)
- WDR36 (WD repeat domain 36)
